# protein kinase C binding

Organism: Homo sapiens
Source: miEAA, miRPathDB GO Molecular function mature

microRNAs (4):
- hsa-miR-125a-5p
- hsa-miR-126-3p
- hsa-miR-33a-5p
- hsa-miR-422a
